Phenotype: Moderate intellectual disability
Species: Homo sapiens
Database: Human Phenotype Ontology gene annotations
Description: Moderate intellectual disability (ID) is defined as a type of ID characterized by moderately sub-average adaptive functioning and intellectual functioning, with an intelligence quotient (IQ) the range of 35-49.
Identifier: HP:0002342
Synonyms: Intellectual disability, moderate; IQ between 34 and 49; Mental retardation, moderate; Moderate mental deficiency; Moderate mental retardation
Parent terms: is a Intellectual disability

Genes with this phenotype in their diseases (213):
- ADCY5 (adenylate cyclase 5): neurodevelopmental disorder with hyperkinetic movements and dyskinesia (OMIM:619651, 1/3)
- AFG2A: Microcephaly-intellectual disability-sensorineural hearing loss-epilepsy-abnormal muscle tone syndrome (ORPHA:457351, frequent)
- AGO1 (argonaute RISC component 1): neurodevelopmental disorder with language delay and behavioral abnormalities, with or without seizures (OMIM:620292, 2/2)
- AHDC1: AHDC1-related intellectual disability - obstructive sleep apnea - mild dysmorphism syndrome (OMIM:615829, 8/13)
- AKT1: Proteus syndrome (OMIM:176920)
- ALDH18A1: ALDH18A1-related de Barsy syndrome (OMIM:219150, 2/2)
- ALX4: Frontonasal dysplasia-alopecia-genital anomalies syndrome (ORPHA:228390, very frequent)
- ANK3: intellectual developmental disorder, autosomal recessive 37 (OMIM:615493, 13/13); ANK3-related intellectual disability-sleep disturbance syndrome (ORPHA:356996, frequent)
- ANKRD11: 16q24.3 microdeletion syndrome (ORPHA:261250, frequent)
- AP1S2: Fried syndrome (ORPHA:85335, very frequent); syndromic X-linked intellectual disability 5 (OMIM:304340, 8/16)
- APC2: Sotos syndrome (ORPHA:821, occasional)
- ARID1A: Coffin-Siris syndrome (ORPHA:1465, frequent)
- ARID1B: Coffin-Siris syndrome (ORPHA:1465, frequent)
- ARID2: Coffin-Siris syndrome 6 (OMIM:617808, 1/2); Coffin-Siris syndrome (ORPHA:1465, frequent)
- ARX: Partington syndrome (ORPHA:94083, frequent)
- ASXL3: Bainbridge-Ropers syndrome (ORPHA:352577, occasional)
- ATP6V0C: epilepsy, early-onset, 3, with or without developmental delay (OMIM:620465, 1/1)
- ATXN7L3: Harel-Tora neurodevelopmental syndrome (OMIM:621377, 3/3)
- BAIAP2: developmental and epileptic encephalopathy 120 (OMIM:621468, 3/6)
- BCL11A: 2p15p16.1 microdeletion syndrome (ORPHA:261349, very frequent)
- CACNG2: intellectual developmental disorder, autosomal dominant 10 (OMIM:614256, 1/1)
- CAMKMT: 2p21 microdeletion syndrome (ORPHA:163693, very frequent)
- CASK: X-linked intellectual disability, Najm type (ORPHA:163937, very frequent); syndromic X-linked intellectual disability Najm type (OMIM:300749)
- CC2D2A (coiled-coil and C2 domain containing 2A): Joubert syndrome with hepatic defect (ORPHA:1454, very frequent)
- CCNK: intellectual developmental disorder with hypertelorism and distinctive facies (OMIM:618147, 1/4)
- CDH11: Branchioskeletogenital syndrome (ORPHA:1299, very frequent)
- CDK5RAP2: microcephaly 3, primary, autosomal recessive (OMIM:604804, 1/1)
- CHD8: intellectual developmental disorder with autism and macrocephaly (OMIM:615032, 14/43)
- CHRNA7: chromosome 15q13.3 microdeletion syndrome (OMIM:612001, 6/17)
- CLCN4: CLCN4-related X-linked intellectual disability syndrome (ORPHA:485350, frequent)
- CNKSR2: intellectual developmental disorder, X-linked, syndromic, Houge type (OMIM:301008, 1/1)
- CNTNAP2: CNTNAP2-related developmental and epileptic encephalopathy (ORPHA:163681, occasional)
- COG1: COG1-congenital disorder of glycosylation (OMIM:611209, 2/2); COG1-CDG (ORPHA:263508, occasional)
- COG5: COG5-CDG (ORPHA:263487, occasional)
- COL1A2: Cardiac-valvular Ehlers-Danlos syndrome (ORPHA:230851, occasional)
- COQ4: neonatal encephalomyopathy-cardiomyopathy-respiratory distress syndrome (OMIM:616276, 1/1)
- COQ8A: Autosomal recessive ataxia due to ubiquinone deficiency (ORPHA:139485, frequent)
- CPAP: microcephaly 6, primary, autosomal recessive (OMIM:608393, 2/2)
- CUL4B: X-linked intellectual disability, Cabezas type (ORPHA:85293, very frequent)
- CWC27: Brachydactyly-short stature-retinitis pigmentosa syndrome (ORPHA:166035, occasional)
- CWF19L1: Autosomal recessive cerebellar ataxia due to CWF19L1 deficiency (ORPHA:453521, frequent)
- DARS2: Charcot-Marie-tooth disease axonal type 2LL (OMIM:621485, 1/1)
- DCHS1 (dachsous cadherin-related 1): Cerebrofacioarticular syndrome (ORPHA:314679, frequent)
- DHX9: intellectual developmental disorder, autosomal dominant 75 (OMIM:620988, 1/11)
- DMXL2: polyendocrine-polyneuropathy syndrome (OMIM:616113, 3/3); Polyendocrine-polyneuropathy syndrome (ORPHA:453533, frequent)
- DNMT3A: Tatton-Brown-Rahman syndrome (ORPHA:404443, frequent)
- DPAGT1: DPAGT1-CDG (ORPHA:86309, frequent)
- DPF2: Coffin-Siris syndrome (ORPHA:1465, frequent)
- EBP: X-linked chondrodysplasia punctata 2 (OMIM:302960)
- EEFSEC: neurodevelopmental disorder with progressive spasticity and brain abnormalities (OMIM:621102, 3/3)
- EGF: renal hypomagnesemia 4 (OMIM:611718, 2/2)
- ENTPD1: hereditary spastic paraplegia 64 (OMIM:615683)
- EXT2: seizures-scoliosis-macrocephaly syndrome (OMIM:616682, 4/4); Seizures-scoliosis-macrocephaly syndrome (ORPHA:466926, frequent)
- FAT4: Cerebrofacioarticular syndrome (ORPHA:314679, frequent)
- FBLN1: FBLN1-related developmental delay-central nervous system anomaly-syndactyly syndrome (ORPHA:404451, frequent)
- FEM1B: neurodevelopmental disorder with behavioral, ear, and skeletal abnormalities (OMIM:621263, 2/2)
- FGFR2: Saethre-Chotzen syndrome (OMIM:101400); Saethre-Chotzen syndrome (ORPHA:794, occasional)
- FGFR3: Saethre-Chotzen syndrome (ORPHA:794, occasional)
- FLVCR1: neurodevelopmental disorder with microcephaly, absent speech, and hypotonia (OMIM:621060, 1/1)
- FMR1: Fragile X syndrome (ORPHA:908, very frequent); fragile X syndrome (OMIM:300624, 13/13)
- FOXP1: FOXP1 Syndrome (ORPHA:391372, frequent)
- FTSJ1: intellectual developmental disorder, X-linked 9 (OMIM:309549, 4/4)
- FZR1: developmental and epileptic encephalopathy 109 (OMIM:620145, 1/3)
- GABRA1: developmental and epileptic encephalopathy, 19 (OMIM:615744, 2/2)
- GLUD1: Hyperinsulinism-hyperammonemia syndrome (ORPHA:35878, frequent)
- GRIA3: X-linked intellectual disability due to GRIA3 mutations (ORPHA:364028, frequent)
- GRIN1: Bilateral generalized polymicrogyria (ORPHA:208447, occasional)
- GRIN2A: Early-onset epileptic encephalopathy and intellectual disability due to GRIN2A mutation (ORPHA:289266, occasional)
- GTF2E2: trichothiodystrophy 6, nonphotosensitive (OMIM:616943)
- GTF3C3: neurodevelopmental disorder with dysmorphic facies, brain anomalies, and seizures (OMIM:621201, 5/13)
- GTPBP2: Jaberi-Elahi syndrome (OMIM:617988, 3/3)
- HMGCL: 3-hydroxy-3-methylglutaric aciduria (ORPHA:20, occasional)
- HNRNPC: intellectual developmental disorder, autosomal dominant 74 (OMIM:620688, 2/2)
- HNRNPK: Neurodevelopmental disorder-craniofacial dysmorphism-cardiac defect-skeletal anomalies syndrome due to a point mutation (ORPHA:453504, frequent); Neurodevelopmental disorder-craniofacial dysmorphism-cardiac defect-skeletal anomalies syndrome due to 9q21.3 microdeletion (ORPHA:352665, frequent)
- HPRT1: Lesch-Nyhan syndrome (ORPHA:510, very frequent)
- HYCC1 (hyccin PI4KA lipid kinase complex subunit 1): Hypomyelination-congenital cataract syndrome (ORPHA:85163, very frequent)
- IL1RAPL1: intellectual developmental disorder, X-linked 21 (OMIM:300143, 3/3)
- INPP4A: neurodevelopmental disorder with growth impairment, quadriparesis, and poor or absent speech (OMIM:621354, 6/6)
- INPP5E: MORM syndrome (ORPHA:75858, frequent); MORM syndrome (OMIM:610156, 14/14); Joubert syndrome with hepatic defect (ORPHA:1454, very frequent)
- ITPR1: spinocerebellar ataxia type 29 (OMIM:117360, 7/7); aniridia-cerebellar ataxia-intellectual disability syndrome (OMIM:206700, 2/2)
- KDM2B: neurodevelopmental disorder with congenital cardiac defects and variable renal and ocular abnormalities (OMIM:621474, 1/1)
- KDM5B: intellectual developmental disorder, autosomal recessive 65 (OMIM:618109, 1/1)
- KDM6B: neurodevelopmental disorder with coarse facies and mild distal skeletal abnormalities (OMIM:618505, 3/3)
- KICS2: autosomal recessive intellectual developmental disorder 83 (OMIM:621100, 4/4)
- KIF5A: Autosomal dominant spastic paraplegia type 10 (ORPHA:100991, occasional)
- KLF13: chromosome 15q13.3 microdeletion syndrome (OMIM:612001, 6/17)
- KLHL20: neurodevelopmental disorder with early-onset seizures, facial dysmorphism, and behavioral abnormalities (OMIM:621390, 4/4)
- L1CAM (L1 cell adhesion molecule): X-linked complicated spastic paraplegia type 1 (ORPHA:306617, frequent)
- LAMA1 (laminin subunit alpha 1): Ataxia-intellectual disability-oculomotor apraxia-cerebellar cysts syndrome (ORPHA:370022, very frequent)
- LRRC7: autosomal dominant intellectual developmental disorder 77 (OMIM:621415, 7/7)
- LRRC8C: telangiectasia, impaired intellectual development, microcephaly, metaphyseal dysplasia, eye abnormalities, and short stature (OMIM:621056, 1/1)
- MAB21L1: Cerebello-oculo-facio-genital syndrome (ORPHA:495875, frequent)
- MAB21L2: colobomatous microphthalmia-rhizomelic dysplasia syndrome (OMIM:615877, 2/6)
- MAGEL2: Prader-Willi syndrome due to maternal uniparental disomy of chromosome 15 (ORPHA:98754, very rare); Prader-Willi syndrome due to paternal deletion of 15q11q13 type 2 (ORPHA:177904, occasional); Prader-Willi syndrome due to paternal deletion of 15q11q13 type 1 (ORPHA:177901, frequent)
- MAN1B1: MAN1B1-CDG (ORPHA:397941, occasional); Rafiq syndrome (OMIM:614202, 12/12)
- MAU2: Cornelia de Lange syndrome 7 (OMIM:621570, 1/12)
- MECP2: X-linked intellectual disability-psychosis-macroorchidism syndrome (ORPHA:3077, frequent)
- MED12: FG syndrome type 1 (ORPHA:93932, frequent)
- MED13L (mediator complex subunit 13L): Developmental delay-facial dysmorphism syndrome due to MED13L deficiency (ORPHA:369891, frequent); cardiac anomalies - developmental delay - facial dysmorphism syndrome (OMIM:616789)
- MED16: Guillouet-Gordon syndrome (OMIM:621220, 9/9)
- MED25: Basel-Vanagaite-Smirin-Yosef syndrome (ORPHA:464738, occasional)
- MMADHC: methylmalonic aciduria and homocystinuria type cblD (OMIM:277410, 1/1)
- MSL2: Karayol-Borroto-Haghshenas neurodevelopmental syndrome (OMIM:620985, 1/1)
- MT-TE: Myopathy and diabetes mellitus (ORPHA:2596, occasional)
- MYT1L: MYT1L-related developmental delay-intellectual disability-obesity syndrome (ORPHA:647799, frequent)
- NAV3: neurodevelopmental disorder with poor or absent speech, dysmorphic facies, and behavioral abnormalities (OMIM:621182, 4/16)
- NCAPD2: microcephaly 21, primary, autosomal recessive (OMIM:617983, 1/1)
- NCAPH: microcephaly 23, primary, autosomal recessive (OMIM:617985, 1/1)
- NDN: Prader-Willi syndrome due to maternal uniparental disomy of chromosome 15 (ORPHA:98754, very rare); Prader-Willi syndrome due to paternal deletion of 15q11q13 type 2 (ORPHA:177904, occasional); Prader-Willi syndrome due to paternal deletion of 15q11q13 type 1 (ORPHA:177901, frequent)
- NDUFAF1: mitochondrial complex I deficiency, nuclear type 11 (OMIM:618234, 1/1)
- NDUFAF5: mitochondrial complex I deficiency, nuclear type 16 (OMIM:618238, 2/2)
- NFIX: 19p13.3 microduplication syndrome (ORPHA:447980, frequent); Malan overgrowth syndrome (ORPHA:420179, frequent); Marshall-Smith syndrome (OMIM:602535, 1/1)
- NSD1: Sotos syndrome (ORPHA:821, occasional); Sotos syndrome (OMIM:117550, 5/7)
- NSUN2: intellectual developmental disorder, autosomal recessive 5 (OMIM:611091, 3/3)
- OCA2 (OCA2 melanosomal transmembrane protein): Prader-Willi syndrome due to maternal uniparental disomy of chromosome 15 (ORPHA:98754, very rare); Prader-Willi syndrome due to paternal deletion of 15q11q13 type 2 (ORPHA:177904, occasional); Prader-Willi syndrome due to paternal deletion of 15q11q13 type 1 (ORPHA:177901, frequent)
- OPHN1: X-linked intellectual disability-cerebellar hypoplasia syndrome (ORPHA:137831, frequent)
- PAN2 (poly(A) specific ribonuclease subunit PAN2): developmental delay with variable cardiac and renal congenital anomalies and dysmorphic facies (OMIM:621384, 4/5)
- PAX1: otofaciocervical syndrome 2 (OMIM:615560, 3/4)
- PCDH19: PCDH19 clustering epilepsy (ORPHA:714652, occasional); developmental and epileptic encephalopathy, 9 (OMIM:300088, 1/3)
- PDE2A: intellectual developmental disorder with paroxysmal dyskinesia or seizures (OMIM:619150, 1/1)
- PGAP1: intellectual disability, autosomal recessive 42 (OMIM:615802, 1/1)
- PGAP2: Hyperphosphatasia-intellectual disability syndrome (ORPHA:247262, occasional)
- PGAP3: Hyperphosphatasia-intellectual disability syndrome (ORPHA:247262, occasional)
- PGM3: PGM3-CDG (ORPHA:443811, frequent)
- PIGA: multiple congenital anomalies-hypotonia-seizures syndrome 2 (OMIM:300868, 1/1)
- PIGL: Hyperphosphatasia-intellectual disability syndrome (ORPHA:247262, occasional)
- PIGO: Hyperphosphatasia-intellectual disability syndrome (ORPHA:247262, occasional)
- PIGV: Hyperphosphatasia-intellectual disability syndrome (ORPHA:247262, occasional)
- PIGW: Hyperphosphatasia-intellectual disability syndrome (ORPHA:247262, occasional)
- PIGY: Hyperphosphatasia-intellectual disability syndrome (ORPHA:247262, occasional)
- PLP1 (proteolipid protein 1): Pelizaeus-Merzbacher disease, transitional form (ORPHA:280224, frequent); Null syndrome (ORPHA:280234, occasional)
- POLR3A (RNA polymerase III subunit A): Wiedemann-Rautenstrauch syndrome (ORPHA:3455, frequent)
- POLR3B: leukodystrophy, hypomyelinating, 8, with or without oligodontia and/or hypogonadotropic hypogonadism (OMIM:614381, 1/4)
- PPM1B: 2p21 microdeletion syndrome (ORPHA:163693, very frequent)
- PPP2R5D: Houge-Janssens syndrome type 1 (ORPHA:457279, frequent)
- PREPL: 2p21 microdeletion syndrome (ORPHA:163693, very frequent)
- PRMT7: Short stature-brachydactyly-obesity-global developmental delay syndrome (ORPHA:464288, occasional)
- PRPS1 (phosphoribosyl pyrophosphate synthetase 1): Lethal ataxia with deafness and optic atrophy (ORPHA:1187, frequent)
- PSMD12: Stankiewicz-Isidor syndrome (OMIM:617516, 1/1)
- PSPH: 3-phosphoserine phosphatase deficiency, infantile/juvenile form (ORPHA:79350, frequent)
- PTDSS1: Lenz-Majewski hyperostotic dwarfism (OMIM:151050)
- PTRH2: Infantile multisystem neurologic-endocrine-pancreatic disease (ORPHA:456312, very frequent); neurologic, endocrine, and pancreatic disease, multisystem, infantile-onset 1 (OMIM:616263, 2/2)
- PUF60: 8q24.3 microdeletion syndrome (ORPHA:508488, very frequent)
- RBMX: intellectual developmental disorder, X-linked, syndromic, Shashi type (OMIM:300238, 7/7); X-linked intellectual disability, Shashi type (ORPHA:85286, very frequent)
- RBSN: Kariminejad neurodevelopmental syndrome (OMIM:620937, 1/2)
- RDH11: Retinitis pigmentosa-juvenile cataract-short stature-intellectual disability syndrome (ORPHA:436245, very frequent)
- REL (REL proto-oncogene, NF-kB subunit): 2p15p16.1 microdeletion syndrome (ORPHA:261349, very frequent)
- RNU2-2: developmental and epileptic encephalopathy 119 (OMIM:621304, 2/6)
- RNU4-2: neurodevelopmental disorder with hypotonia, brain anomalies, distinctive facies, and absent language (OMIM:620851, 1/5)
- RNU4ATAC: Roifman syndrome (ORPHA:353298, frequent)
- RNU5B-1: neurodevelopmental disorder with seizures and joint laxity (OMIM:621302, 6/14)
- RPGRIP1L: Joubert syndrome with hepatic defect (ORPHA:1454, very frequent)
- RPS6KC1 (ribosomal protein S6 kinase C1): neurodevelopmental disorder with spasticity, thin corpus callosum, and decreased brain white matter (OMIM:621460, 9/11)
- RSPRY1: Progressive spondyloepimetaphyseal dysplasia-short stature-short fourth metatarsals-intellectual disability syndrome (ORPHA:457395, occasional)
- RTTN: microcephalic primordial dwarfism due to RTTN deficiency (OMIM:614833)
- SARS1: neurodevelopmental disorder with microcephaly, ataxia, and seizures (OMIM:617709, 4/4)
- SATB2: SATB2-associated syndrome due to a pathogenic variant (ORPHA:576283, frequent)
- SCN1A: developmental and epileptic encephalopathy, 6A (OMIM:607208, 4/7)
- SEL1L: progressive ataxia absent speech neurodevelopmental disorder with poor growth and dysmorphic facies (OMIM:621067, 1/1)
- SGSM3: autosomal recessive intellectual developmental disorder 84 (OMIM:620401, 2/2)
- SHANK3 (SH3 and multiple ankyrin repeat domains 3): Phelan-McDermid syndrome (OMIM:606232)
- SHMT2: neurodevelopmental disorder with cardiomyopathy, spasticity, and brain abnormalities (OMIM:619121, 1/3)
- SLC16A2: Allan-Herndon-Dudley syndrome (ORPHA:59, occasional)
- SLC2A1: encephalopathy due to GLUT1 deficiency (OMIM:606777, 1/3)
- SLC35A3: Autism spectrum disorder-epilepsy-arthrogryposis syndrome (ORPHA:370943, occasional)
- SLC3A1: 2p21 microdeletion syndrome (ORPHA:163693, very frequent)
- SLC45A1 (solute carrier family 45 member 1): intellectual developmental disorder with neuropsychiatric features (OMIM:617532)
- SLC6A17: intellectual developmental disorder, autosomal recessive 48 (OMIM:616269, 2/5)
- SLC9A7: intellectual developmental disorder, X-linked 108 (OMIM:301024, 3/3)
- SMARCA4: Coffin-Siris syndrome (ORPHA:1465, frequent)
- SMARCB1: Coffin-Siris syndrome (ORPHA:1465, frequent)
- SMARCC2 (SWI/SNF related BAF chromatin remodeling complex subunit C2): Coffin-Siris syndrome (ORPHA:1465, frequent)
- SMARCD1: Coffin-Siris syndrome (ORPHA:1465, frequent)
- SMARCE1: Coffin-Siris syndrome (ORPHA:1465, frequent)
- SMOC1: Microphthalmia with limb anomalies (ORPHA:1106, frequent)
- SNRPN: Prader-Willi syndrome due to maternal uniparental disomy of chromosome 15 (ORPHA:98754, very rare); Prader-Willi syndrome due to paternal deletion of 15q11q13 type 2 (ORPHA:177904, occasional); Prader-Willi syndrome due to paternal deletion of 15q11q13 type 1 (ORPHA:177901, frequent)
- SOX11: Coffin-Siris syndrome (ORPHA:1465, frequent)
- SOX4: Coffin-Siris syndrome (ORPHA:1465, frequent)
- SRCAP: Floating-Harbor syndrome (ORPHA:2044, frequent)
- SRPK3: intellectual developmental disorder, X-linked 114 (OMIM:301134, 4/8)
- STAG2: Xq25 microduplication syndrome (ORPHA:521258, frequent)
- SYNGAP1: SYNGAP1-related developmental and epileptic encephalopathy (ORPHA:544254, frequent); intellectual developmental disorder, autosomal dominant 5 (OMIM:612621, 6/6)
- TAF1 (TATA-box binding protein associated factor 1): X-linked intellectual disability-global development delay-facial dysmorphism-sacral caudal remnant syndrome (ORPHA:480907, frequent)
- TAF4: intellectual developmental disorder, autosomal dominant 73 (OMIM:620450, 1/1)
- TBCD: Early-onset progressive diffuse brain atrophy-microcephaly-muscle weakness-optic atrophy syndrome (ORPHA:496641, occasional)
- TCF4: Pitt-Hopkins syndrome (ORPHA:2896, very frequent)
- TDO2 (tryptophan 2,3-dioxygenase): familial hypertryptophanemia (OMIM:600627)
- TGM6: Spinocerebellar ataxia type 35 (ORPHA:276193, occasional)
- THOC2: X-linked intellectual disability-short stature-overweight syndrome (ORPHA:457240, frequent)
- TMEM67: COACH syndrome 1 (OMIM:216360, 11/12); Joubert syndrome with hepatic defect (ORPHA:1454, very frequent)
- TMEM70: TMEM70-related mitochondrial encephalo-cardio-myopathy (ORPHA:1194, very frequent)
- TOP2B: B-cell immunodeficiency, distal limb anomalies, and urogenital malformations (OMIM:609296, 1/1)
- TOR1A (torsin family 1 member A): arthrogryposis multiplex congenita 5 (OMIM:618947, 1/4)
- TTI2: intellectual developmental disorder, autosomal recessive 39 (OMIM:615541, 4/4); Severe intellectual disability-short stature-behavioral abnormalities-facial dysmorphism syndrome (ORPHA:391307, occasional)
- TWIST1: Saethre-Chotzen syndrome (OMIM:101400); Saethre-Chotzen syndrome (ORPHA:794, occasional)
- UBE2A: X-linked intellectual disability, Nascimento type (ORPHA:163956, occasional)
- UBR5: neurodevelopmental disorder with speech delay and behavioral abnormalities (OMIM:621372, 2/2)
- UNC13A: intellectual developmental disorder with seizures and dysmorphic facies (OMIM:621457, 1/1); neurodevelopmental disorder with speech delay, movement abnormalities, and seizures (OMIM:621456, 5/5)
- UROC1 (urocanate hydratase 1): urocanic aciduria (OMIM:276880, 1/1)
- USP9X: X-linked female restricted facial dysmorphism-short stature-choanal atresia-intellectual disability (ORPHA:480880, very frequent)
- VPS16: dystonia 30 (OMIM:619291, 3/19)
- WARS2: WARS2-related combined oxidative phosphorylation defect (ORPHA:572798, frequent)
- WBP4: NEURODEVELOPMENTAL DISORDER WITH HYPOTONIA, FEEDING DIFFICULTIES, FACIAL DYSMORPHISM, AND BRAIN ABNORMALITIES (OMIM:620852, 1/4)
- WDR62: microcephaly 2, primary, autosomal recessive, with or without cortical malformations (OMIM:604317, 2/9)
- WSB2: Luo-Agrawal neurodevelopmental syndrome (OMIM:621552, 1/1)
- XPO1: 2p15p16.1 microdeletion syndrome (ORPHA:261349, very frequent)
- XYLT1: XYLT1-CDG (ORPHA:370930, frequent)
- YY1: Gabriele-de Vries syndrome (ORPHA:506358, frequent)
- ZBTB11: intellectual developmental disorder, autosomal recessive 69 (OMIM:618383, 9/9)
- ZFX: intellectual developmental disorder, X-linked, syndromic 37 (OMIM:301118, 3/14)
- ZMYM3: intellectual developmental disorder, X-linked 112 (OMIM:301111, 3/3)
- ZNF711: intellectual developmental disorder, X-linked 97 (OMIM:300803, 11/11)
- ZSCAN10: otofacial neurodevelopmental syndrome (OMIM:620910, 3/7)

Genes in whose patients this phenotype was looked for and not seen (2):
- MPV17 (mitochondrial inner membrane protein MPV17): mitochondrial DNA depletion syndrome 6 (hepatocerebral type) (OMIM:256810, 0/4)
- NHS (NHS actin remodeling regulator): Nance-Horan syndrome (OMIM:302350, 0/2)
